Organism: Rattus norvegicus
Source: Rat Genome Database disease ontology annotations
Evidence codes: ISO sequence orthology

Genes annotated directly (1):
- Dnase2 (deoxyribonuclease 2, lysosomal): ISO from OMIM; ISO from ClinVar PMID:17576681

Disease: AUTOINFLAMMATORY-PANCYTOPENIA SYNDROME
This disease is an autosomal recessive disorder characterized by severe anemia and thrombocytopenia apparent from early infancy, hepatosplenomegaly, and recurrent fevers associated with a hyperinflammatory state. Laboratory studies show increased levels of proinflammatory cytokines and increased expression of interferon-stimulated genes (ISGs).
Identifier: DOID:9001921
Synonyms: AIPCS; AUTOINFLAMMATORY-PANCYTOPENIA SYNDROME DUE TO DNASE2 DEFICIENCY; DNASE2-RELATED CONDITION
Parent terms: is a pancytopenia; is a Hereditary Autoinflammatory Diseases
